Organism: Mus musculus
Source: miEAA, GO Annotations indirect mature

microRNAs (1):
mmu-miR-181a-5p

microRNA set: ganglioside GP1c binding (GO:1905577)
